Lung_Vicent08_03genes
Homo sapiens, GeneSigDB

SuppFigure2b. Identity list of genes with a FDR < 0.05 repressed (red) after transcriptomic analysis between highly metastatic subpopulations and controll cell lines

Tissue: Lung
Study organism: Human
Platform: affy_U133Plus2
Source paper: PMID 18381434, SuppFigure2b1

Genes (2):
- IL6 (interleukin 6)
- STC2 (stanniocalcin 2)
